# G protein-coupled amine receptor activity

Organism: Caenorhabditis elegans
Source: Gene Ontology annotations
Aspect: molecular function
Evidence codes: IBA biological aspect of ancestor

Combining with an extracellular amine and transmitting the signal across the membrane by activating an associated G-protein; promotes the exchange of GDP for GTP on the alpha subunit of a heterotrimeric G-protein complex.

Genes annotated directly (2):
- ser-2 (G-protein coupled receptors family 1 profile domain-containing protein;Tyramine receptor Ser-2): enables, IBA
- tyra-2 (Tyramine receptor tyra-2): enables, IBA

Further genes annotated to more specific terms (16):
dop-1 dop-2 dop-4 dop-5 dop-6 gar-1 gar-2 gar-3 goa-1 octr-1 ser-3 ser-5 ser-6 ser-7 tag-89 tyra-3

Identifier: GO:0008227
Synonyms: amine receptor activity, G-protein coupled; G-protein coupled amine receptor activity
Parent terms: is a G protein-coupled receptor activity
Child terms with annotated genes: adrenergic receptor activity (1); histamine receptor activity (1); octopamine receptor activity (6); G protein-coupled serotonin receptor activity (8); tyramine receptor activity (1); G protein-coupled acetylcholine receptor activity (4)
